Organism: Rattus norvegicus
Source: Alliance of Genome Resources disease annotations
Evidence codes: IEA electronic annotation

Associated genes (1):
- Rdx (radixin): implicated via orthology, IEA based on RDX (Hsa)

Disease: autosomal recessive nonsyndromic deafness 24
An autosomal recessive nonsyndromic deafness that is characterized by prelingual onset with severe to profound, stable hearing loss and has material basis in mutation in the RDX gene on chromosome 11q22.
Identifier: DOID:0110482
Synonyms: autosomal recessive deafness 24; AUTOSOMAL RECESSIVE NONSYNDROMIC HEARING LOSS 24; DFNB24; RDX-RELATED CONDITION
Parent terms: is a autosomal recessive nonsyndromic deafness
